Set: PMC6958341 F5
Species: Homo sapiens
Database: Enrichr library PFOCR Pathways 2023
Study: PMC6958341
Set type: genes read from a pathway figure of a published paper
Resource: https://pfocr.wikipathways.org/

Genes (13):
COXFA4, SOD1, NDUFS8, FAS, NDUFAF2, ACY1, HSPD1, ROMO1, NDUFB10, HSPE1, LIPE, UQCRB, SOD2
